Organism: Danio rerio
Source: Gene Ontology annotations
Aspect: biological process
Evidence codes: IBA biological aspect of ancestor

Genes annotated directly (2):
- slc7a1a (solute carrier family 7 member 1a): involved in, IBA
- slc7a2 (solute carrier family 7 member 2): involved in, IBA

Further genes annotated to more specific terms (2):
slc25a15b, slc25a29

GO term: L-ornithine transmembrane transport
The directed movement of L-ornithine across a membrane.
Identifier: GO:1903352
Parent terms: is a ornithine transport; is a L-alpha-amino acid transmembrane transport
Child terms with annotated genes: mitochondrial L-ornithine transmembrane transport (2)
